MC-IXC
Homo sapiens, Harmonizome dataset COSMIC Cell Line Gene Mutation Profiles

Set type: cell line
Association: gene-cell line associations by mutation of gene in cell line
Measurement: gene mutation by data aggregation

Genes (306):
SPTBN2, P2RY4, RXRA, FAM170A, GRIA3, HUWE1, MAGEA10, DAPK2, HS3ST3B1, TP53, RAI14, PRAMEF1, SSU72, MICALL1, DLEC1, ZNF425, GZF1, GALK2, CTNNA3, DNAH6, KLHDC8B, CSF2RB, ZNF84, ASXL1, ASB7,
ZNF254, PCDH12, ESR1, GAD1, MAN2B2, MDGA2, SLC19A1, NOP58, MKRN1, TMEM131, GET3, ADAMTSL2, KCND3, EYS, BHLHE41, INPP5E, STARD3NL, KIF18B, HECW2, OTOF, ABCA2, KMT2A, PHF8, OR4C15, PCDHA2,
SYNPO2, GPC6, USP42, MEI1, ZNF592, FBN3, XDH, SYNM, SNX25, BCL9L, CLDN2, ZNF19, IGF2, ZNF230, DENND1C, FYCO1, BDH1, AHNAK, KLHL1, BAX, MSN, BCAP29, ABCG2, KIAA1210, IPO9,
POLQ, VTCN1, DENND1B, STK36, SVOPL, ABCA4, ARRB1, ZC2HC1B, PDE4DIP, ADAMTS19, COL4A2, PLXNB3, TUBGCP2, SLC6A7, KIF17, PSMB7, UNC93A, SPATA31F2P, MED13, SERHL2, CEP76, GLCCI1, KRTAP10-12, LRATD1, ADCY8,
FHDC1, COLGALT2, GRAMD1C, TG, OR4M1, MYBPC3, GGA1, CHRNA1, RCBTB2, CYP27B1, SLC12A1, APBB2, LRRIQ1, EEPD1, SIM2, PSMC2, NLRP9, DOCK3, SLC7A3, OR2AE1, WDR17, LY6E, OR6C1, UTS2, CRYBA2,
RESP18, UBL7, MEOX2, MCM8, GLB1L3, DYNC1H1, ENDOD1, GFAP, SDHA, SLC29A4, PTTG2, SPCS3, GH1, ALDH6A1, CYP2A7, FAM168A, EPB41L1, ESX1, WWC3, NEK10, PDE4A, B4GALNT2, ATR, CFAP46, MSMO1,
NUCB2, LRP1B, NIPAL1, RC3H2, CHD1, ABCC9, ADGRL1, EBNA1BP2, INPP5F, TRO, MAML3, SACS, POTED, CITED1, PIGR, RB1, HSF1, FAT3, PRF1, SLC10A3, UBR5, TTN, CTAGE1, GMPPB, TRAFD1,
RNF10, SIPA1L3, KCNJ2, RALGAPA1, USP32, INO80D, DOCK6, NR5A2, SMARCA2, TPCN2, BIRC2, FDFT1, FREM1, SOS2, ABHD14B, ASXL3, ZFHX2, SCN11A, XRCC6, HERC2, SLC44A2, IGSF10, ADRA2B, KIAA1671, SRSF10,
ZNF750, MUC4, PDE6B, ZNF532, PCDHB2, DNAH14, ARID3B, KCNG4, PPP1R21, GJA4, TXNDC2, HCAR1, LONP1, PLPP1, PIKFYVE, TACSTD2, ADAMTS7, AADACL4, ANKS3, KIAA1755, MTIF2, ZNF560, TP73, TMC8, SSH2,
TMOD1, LOXHD1, PIWIL1, SPAG17, OCRL, CAD, EXD3, AP5Z1, SLC71A2, RNF144B, NOSTRIN, PELP1, NANOS3, ZNF568, ANKDD1A, ABHD15, CACNA1H, GPR162, SLC2A14, ELN, SPTBN5, MYO5A, OTUD7B, H1-2, PARD3,
CHST14, CNTNAP5, MMP26, CTSA, SPDEF, RPAP1, TMEM14A, TSLP, ANKRD18A, TEPSIN, DAZAP1, PIK3C2B, ARFGEF3, SBK1, BPIFA1, ZNF69, CAMTA1, FOXD4, NTAN1, AKAP9, FERMT1, SYNE1, TIGD5, RIN3, ITPA,
SUN2, MGRN1, NELFA, L3MBTL2, MYO7A, RBBP5, CLRN2, RPL29, SPATA7, KLHL13, ITPK1, QTRT2, BRAT1, CYB561D1, OR5AC2, CALR3, NR2C2, ARHGAP4, AGPAT2, KRTAP15-1, HYDIN, RHPN2, DDX12P, CLTC, TAF2,
CORO7, PKD1, OBSCN, AMOTL2, LIG3, TMSB4X
